# MP_PARAKERATOSIS

Organism: Mus musculus
Source: MSigDB 2026.2.Mm, Mammalian Phenotype Ontology

thickening of the stratum corneum of the epidermis (hyperkeratosis) with nucleated keratinocytes retained in this layer

Members (24):
Abca12 Card14 Cdsn Chuk Dsc1 Dsg4 Foxp3 Ikbkg Il1rn Itgb2 Jag2 Klf4 Krt76 Lrig1 Mpzl3 Nfkbiz Pkp3 Ripk4 Sav1 Scd1 Sharpin Slc27a4 Spink5 Ttc7

Exact source: MP:0003427
